Organism: Homo sapiens
Source: GenCC gene-disease validity submissions

Genes (1):
- ZMPSTE24 (zinc metallopeptidase STE24): strong (autosomal recessive, Labcorp Genetics (formerly Invitae)) PMID:11923874 PMID:12235369; definitive (autosomal recessive, G2P) PMID:12913070; strong (autosomal recessive, PanelApp Australia) PMID:11923874 PMID:12913070

Disease: restrictive dermopathy 1
Identifier: MONDO:0800042
